# HP_ABSENT_PATELLAR_REFLEXES

Organism: Homo sapiens
Source: MSigDB 2026.2.Hs, Human Phenotype Ontology

Absent patellar reflexes. Absence of the knee jerk reflex, which can normally be elicited by tapping the patellar tendon with a reflex hammer just below the patella. [https://orcid.org/0000-0002-0736-9199]

Members (16):
BAG3, WARS1, BORCS8, HSPB3, ERLIN1, MFN2, PSMC1, SMN1, LIFR, MYH14, PMP2, FBLN5, KLHL9, GNB4, SMN2, ARHGAP19

Exact source: HP:0006844
